# ZNF415 (zinc finger protein 415)

Organism: Homo sapiens
Source: ChEA3 tissue library, liver
Content: genes co-expressed with the factor in samples of this tissue

Co-expressed genes (300):
ZNF761, ZNF525, ASRGL1, UBE2Q2, ZNF137P, ZNF550, RHOBTB2, MRPS6, KHDRBS2, ZNF614, ZNF813, ZNF154, EIF2AK3, OS9, RFPL3S, PDPK1, MLEC, FER1L5, CRISPLD1, TMED7-TICAM2, CYP4F25P, MAP9, SMIM10L2B, GRIP2, RCN1,
TRIM17, FAM219B, ZNF404, GS1-259H13.13, ANKRD6, HSPA12A, ZNF204P, ZNF160, ZNF765, RCN1P2, COL4A5, MIER3, KRAS, ZNF816, SMIM10L2A, CNTN4, COL4A6, CTD-2331H12.8, ZNF702P, CERS6, TBC1D26, SLC9A7, INHCAP, BCLAF3, ZNF629,
FAM236A, FLRT3, TDH, TMEM167A, TMF1, HYOU1, MAGED1, HCAR3, CASK, HEXA, ZNF701, ZNF211, OBI1, UNC119B, RCAN3, ALX3, PDXDC1, RAB40A, SELENON, HSD3BP5, CTPS2, OVOL1, INCA1, AFP, EXD2,
B4GALT4, PDPR, CCDC183, ZNF322, SLC44A3-AS1, CHFR, RP11-166B2.1, DEF8, ZNF518A, AC073464.7, PHF24, STRIP1, TMEM260, FGF10, CDH12, CHSY3, ZNF613, CCL27, ZNF611, ZNF391, ERVMER34-1, IGSF3, CSPG4P10, PLEKHH1, ZNF608,
PTPRM, HCAR2, ESRP1, CA5B, YAP1, NR2E3, ZNF607, DCP1A, AK4, TBC1D3B, LRRC37A11P, MORF4L2, ZNF845, THAP9, MAGED4B, REEP1, HNRNPA1P27, CSNK1G1, RP11-611O2.3, SYTL5, ENPP7P4, MANBA, ARID3B, SEC31A, SPINT1,
PWWP3B, RFPL2, CPHL1P, FAM174B, OR7E12P, TMEM200C, ZFP90, SLC1A3, PYY2, SMURF2P1, LRRC37BP1, ZNF468, VPS11, RAB11FIP2, CTD-2666L21.1, CCDC150P1, RP11-834C11.7, FAM153A, SLC25A36, LAMA1, FGF11, SRSF12, NLRP3P1, MYLK4, RP11-15H20.8,
DCUN1D2, VIPR2, LA16C-306E5.2, ATE1OSP, DNASE1, TRPV5, ZNF432, ROCK1, PPFIA1, CSPG4P5, ZBTB45P1, PARG, RP11-453E17.3, LRRC63, AC213203.1, NEURL4, CDKL5, SLC30A5, RPS9P1, RP11-848P1.9, FABP7, RP11-1277A3.2, AF011889.5, OOSP1, SPINK1,
AC092835.2, ZDHHC20, LRRC1, PDE4DIPP4, EAF1, BET1L, GOLM1, TRPC5OS, AGAP14P, RP11-307N16.6, HAPSTR1, GPR162, RP11-23J9.6, ZNF532, ATXN7L3B, RPRM, ZSCAN32, RP11-266K4.1, OR8T1P, APBB1, S100A13, HOOK3, MAPKBP1, MATN1, HNRNPUP1,
TPM3P9, CDH1, RP11-758I14.3, DSC2, RPSAP41, C3orf80, CH17-478G19.2, ADRB3, ZNF549, DEFB109D, SALL2, XKR7, MYADML2, AC018804.6, ENPP7P7, PABPC5, RP11-17M15.2, C5orf67, PARGP1, FBXW8, SCAMP1, NEU1, TNNI3K, FAM90A26, HOXA1,
FAM91A3P, PCBP2, RP11-303G3.6, RP11-274B21.13, GRIP1, ZNF28, RP11-123K3.4, ZKSCAN7, DPH3, TSSK1B, CTD-2207L17.1, STX3, ZNF705A, VANGL2, ZNF705EP, NOMO2, FYRD1, YTHDF3, XXBAC-B33L19.15, NUS1P2, OCLN, OR6E1P, RP11-885B4.2, CLCN6, MIPEPP3,
RP11-113K21.3, RP11-553K23.2, OR2A1, HIF3A, MUC22, DAGLA, AC010642.2, PGM3, AC240274.1, PCBP2P1, SNTG2, IL36RN, FMO2, GPC3, LARP6, PFN1P6, TFCP2L1, FAM238A, AC027682.1, DYNC1LI2, RP11-403F21.4, AC005779.2, MYO9A, ZKSCAN2, RP11-342A23.1,
GPN1, XX-FW81066F1.2, SPNS1, FLRT2, RP11-343C2.9, RP11-77K12.5, RP11-382B18.5, ENDOU, FAM25A, LINC03124, AP002884.2, RP11-478C6.2, ZNF649, ST3GAL1P1, BMS1P7, HCG22, HSFY2, GAN, GUCY2C, AC093724.2, RPL23AP34, CTD-2331H12.5, FAM91A1, FBP2, SMARCA1
